# HOXA13 (homeobox A13)

Organism: Homo sapiens
Source: ChEA3 tissue library, retina
Content: genes co-expressed with the factor in samples of this tissue

Co-expressed genes (300):
CT83, ALPI, MAGEB2, C11orf86, ALPG, HOXA11, CTC-295J13.3, RPS24P17, HOXC11, PAGE1, PRSS21, MISP, ALPP, RP11-599B13.9, PCSK9, S100P, CPS1, MAGEA3, AKAP8P1, SPINK6, PSCA, FOXN1, RAP2CP1, BST2, RP11-470B22.1,
ART1, SLC12A3, TLX3, HOXA10-HOXA9, POU2AF2, MRPS35P3, OSBPL5, HOXA10, RP11-471M2.4, RP3-406C18.1, MAGEA6, MAGEB6, PNKDP1, MAGEA9, RP11-736N17.9, KCNK15, RP11-762N20.1, EIF1P4, DUSP9, HOXC13, GDA, RP11-748H22.1, AC006130.4, CCN5, AC092570.1,
SLC25A24P1, PTGES, IGHV1OR15-4, RP11-361C13.1, H2AC19, AC087762.1, ABCC2, HOXC10, TPT1P12, NPY4R2, RRM1, TNFSF9, PKP3, RP11-313M3.1, PTMAP4, EPPK1, LY6K, RPL18P13, PRAC2, PRR23A, MCRIP2P1, MSLNL, CTD-2139B15.1, DNMT3L, SSU72P6,
CD24P2, ZFHX3, PZP, H3C15, H3C14, GLP2R, RP11-666O2.4, RP1-142F18.2, MAGEB17, TESC, CH17-38B12.4, RP11-144G6.13, MTND3P1, EPGN, ASS1P1, AC016577.1, TMEM238, ENPP7, EVPLL, STUM, SAPCD2P3, LGALS9B, MYPN, H3C13, RP1-85D24.1,
RP11-775A1.2, MFSD12, CLDN7, RNY4P13, RP11-810P12.1, MSLN, S100A4, AVPI1, IGFL1P1, MYZAP, H4C9, TEKTIP1, RP1-169K13.3, ECEL1P1, CTB-159G17.4, PDE1A, NXPE2, NPY4R, CFD, RP11-460N20.3, HMGN1P16, EN2, FZD10, C19orf33, SSU72L4,
RNF182, ATP5MC1P6, SLC7A5P2, SNRPCP5, CD70, SNX18P2, RHOV, RP1-4G17.5, IMPA2, RHOG, AC009133.22, TFRC, ECEL1P3, CTD-3222D19.2, HOXA6, PASD1, OR51R1P, H3C10, H2AC12, HOXC5, DNPH1, RP11-589M2.1, FGL1, GJB3, H3C4,
SLC43A3, SOX17, HPDL, ANXA8, RP11-448K10.1, OXCT1, AL022344.2, NKX2-3, CBY3, CH507-9B2.2, RP13-766D20.1, CAPG, TMPRSS3, H2AJ, VTI1BP4, H1-1, PRTN3, SPINK13, HMX3, MAGEA12, AGFG2, PITX1, CTD-2138O14.1, GCHFR, SACK1A,
RPS2P25, RP11-354B3.1, ZBTB45P2, RP11-864G5.8, H3P26, CDYL2, CALHM3, H4C14, LENG9, OAS1, GKN2, CDA, GAL, RP11-718M20.5, ZNF831, H4C11, RP11-712L6.8, SSTR1, RNF223, SRMS, H3C9P, SERPINB5, PGAP2, RP11-350O14.18, RP11-864G5.7,
SEC14L4, PRR25, SLC27A2, FOXL2, CARD10, MYC, RP3-363L9.1, ANXA2R, HNRNPA1P33, GPATCH4, NDUFC2, NDRG1, BRINP3, RP11-145E5.5, MCAT, ALOX12B, PRPS2, SIK1, RP11-573D15.1, PDCD6, STAT5A, RP11-1223D19.6, CU104787.1, RP11-507F16.1, RPS4XP12,
AP000358.5, AC007136.1, H2BC15, CTC-429P9.4, AL022578.1, EBP, PRDM15, BIK, H2BC12, TINCR, PDHA1, EIF2S3, KAZALD1, H2BC7, RP11-259G18.1, NME1P1, SVEP1, HRCT1, H3C8, MRM3, FEN1, AC007326.1, BAG1, RP1-27C22.1, FRAT2,
PLAAT2, CTD-2015B23.2, H4C16, LAMC3, BRIX1, OTULINL, ZG16B, RNF225, LRFN4, SAMD9, TCFL5, MCM2, H2AC13, ALPK2, FOXD3, MRPL36, NUP98, CITED4, H2AC7, PMM2P1, MBNL3, HMG20B, RP11-603B24.6, PON2, H4C1,
H2AC21, HTATIP2, HOXB6, H2BC17, TBX1, OOSP1P1, COX6CP2, CHAF1A, SCCPDH, RP11-263F14.3, TMEM106C, CTC-479C5.11, OR2S2, AVPR2, H2AC15, GEMIN4, MACROD1, DDIT4, CTD-2165H16.3, ASS1, PROC, GATA2, ANKRD60, RP11-495P10.9, STS
